Gene set: Plasminogen activator inhibitor type 1 deficiency
Species: Homo sapiens
Database: Enrichr library Rare Diseases GeneRIF ARCHS4 Predictions
Set type: genes associated with a disease
Resource: https://www.ncbi.nlm.nih.gov/gene/about-generif

Genes (200):
ABCB4, ABCC1, ABCD1, ABLIM3, ACSL4, ACSM5, ACTN1, ADAM9, AGT, AGXT, AHSG, ALB, ALDH4A1, AMBP, ANG, ANGPTL3, ANO6, APOA5, APOC1, APOC2, APOC4-APOC2, APOH, ARG1, ARHGAP31, ASGR2,
ATP13A3, ATRN, C2, C3, C4A, C5, C8A, C8B, CAPN2, CD151, CEBPB, CEMIP2, CERS2, CFB, CHPF2, CKAP4, CPB2, CTSA, CTSZ, CYP2D6, DPYS, ECE1, EHD1, EHD4, ENG,
F11, F2, F7, FGA, FGB, FGL1, FKBP10, FLII, FLNA, FN1, FNDC3B, FTCD, FURIN, GAA, GJB1, GNAI2, GNS, GRN, H6PD, HDLBP, HGD, HPD, HPR, ICAM1, IER3,
IGF2R, IL13RA1, INF2, IRAK2, ISY1-RAB43, ITGB1, ITGB5, ITIH1, ITIH2, ITIH3, ITIH4, KHNYN, KNG1, LAMB1, LAMC1, LAMP1, LASP1, LGALS1, LMNA, LRP1, LRP10, LTBP2, MAN2B1, MAPKAPK2, MAT1A,
MGAT1, MGAT4B, MMP14, MOGS, MSN, MST1, MVP, MYH9, MYO9B, MYOF, NAGLU, NDST1, NIBAN2, NID1, NOMO1, NOMO2, NT5E, NUCB1, OAF, OGFR, ORM1, ORM2, OSMR, P4HB, PACSIN2,
PAH, PALM2AKAP2, PDCD1LG2, PICALM, PLAUR, PLOD1, PLOD3, PLXND1, PNPLA6, POR, PPARD, PPP1R18, PROC, PRODH2, PVR, PXDC1, PXN, RAB35, RAB5C, RHOC, RRAS, RRBP1, SAA4, SBNO2, SDF4,
SEC61A1, SERPINA1, SERPINA11, SERPINA4, SERPINA7, SERPINC1, SERPIND1, SERPINF2, SH2B3, SHC1, SLC12A4, SLC16A3, SLC22A1, SLC22A7, SLC2A2, SLC38A3, SLC39A13, SLC39A14, SLC39A7, SNX9, SPHK1, SPSB1, SQOR, SQSTM1, SRC,
SRXN1, STEAP3, SURF4, TBC1D2B, TFE3, TGFBR2, TGOLN2, TICAM1, TLN1, TMBIM1, TMEM127, TMEM63B, TNIP1, TNS3, TPD52L2, TPM4, TRAM2, TRIM25, TSPAN4, UGT2B10, VTN, WDR1, ZC3H12A, ZDHHC5, ZYX
